Organism: Xenopus tropicalis
Source: Gene Ontology annotations
Aspect: biological process
Evidence codes: ISS sequence or structural similarity

Genes annotated directly (1):
- plk4 (polo like kinase 4): acts upstream of or within, ISS

Further genes annotated to more specific terms (2):
- ppp1r35 (protein phosphatase 1 regulatory subunit 35)
- cep120 (centrosomal protein 120kDa)

GO term: positive regulation of centriole replication
Any process that activates or increases the frequency, rate or extent of centriole replication.
Identifier: GO:0046601
Synonyms: up regulation of centriole replication; up-regulation of centriole replication; upregulation of centriole replication
Parent terms: is a regulation of centriole replication; is a positive regulation of cytoskeleton organization; is a positive regulation of cell cycle process; is a positive regulation of organelle assembly
Regulates: positively regulates centriole replication
Child terms with annotated genes: positive regulation of centriole elongation (2)
